LY 266097 hydrochloride
Homo sapiens, Probes & Drugs

Targets (4):
- HTR2C (5-hydroxytryptamine receptor 2C): biochemical pActivity 7.17
- HTR2A (5-hydroxytryptamine receptor 2A): biochemical pActivity 7.71
- HTR1B (5-hydroxytryptamine receptor 1B)
- HTR2B (5-hydroxytryptamine receptor 2B): biochemical pActivity 9.7; cellular pActivity 9.7
